# ZNF431

Organism: Homo sapiens
Source: miEAA, miRTarBase mature

microRNAs (137):
hsa-miR-101-3p, hsa-miR-106a-3p, hsa-miR-10a-3p, hsa-miR-122-5p, hsa-miR-1245a, hsa-miR-1289, hsa-miR-1304-3p, hsa-miR-1306-5p, hsa-miR-1307-3p, hsa-miR-130a-3p, hsa-miR-130b-3p, hsa-miR-139-5p, hsa-miR-140-3p, hsa-miR-155-5p, hsa-miR-16-2-3p, hsa-miR-1827, hsa-miR-183-3p, hsa-miR-1910-3p, hsa-miR-195-3p, hsa-miR-200a-5p, hsa-miR-200b-5p, hsa-miR-212-5p, hsa-miR-216b-5p, hsa-miR-22-3p, hsa-miR-2276-5p,
hsa-miR-298, hsa-miR-301a-3p, hsa-miR-301b-3p, hsa-miR-3064-3p, hsa-miR-3160-3p, hsa-miR-3161, hsa-miR-3171, hsa-miR-3186-5p, hsa-miR-3189-3p, hsa-miR-3192-3p, hsa-miR-3198, hsa-miR-329-3p, hsa-miR-329-5p, hsa-miR-362-3p, hsa-miR-3666, hsa-miR-3671, hsa-miR-3672, hsa-miR-3689d, hsa-miR-378a-5p, hsa-miR-3925-3p, hsa-miR-3941, hsa-miR-3944-5p, hsa-miR-4294, hsa-miR-4295, hsa-miR-4309,
hsa-miR-4438, hsa-miR-4446-5p, hsa-miR-4487, hsa-miR-4536-3p, hsa-miR-454-3p, hsa-miR-4634, hsa-miR-4638-5p, hsa-miR-4649-3p, hsa-miR-4667-3p, hsa-miR-4712-5p, hsa-miR-4732-5p, hsa-miR-4755-5p, hsa-miR-4762-3p, hsa-miR-4762-5p, hsa-miR-4768-5p, hsa-miR-4772-3p, hsa-miR-4786-5p, hsa-miR-4802-5p, hsa-miR-495-3p, hsa-miR-5006-3p, hsa-miR-504-3p, hsa-miR-510-3p, hsa-miR-515-5p, hsa-miR-517a-3p, hsa-miR-517b-3p,
hsa-miR-517c-3p, hsa-miR-5197-3p, hsa-miR-519e-5p, hsa-miR-526b-5p, hsa-miR-548aa, hsa-miR-548ap-3p, hsa-miR-548as-3p, hsa-miR-548at-3p, hsa-miR-548ay-3p, hsa-miR-548t-3p, hsa-miR-551b-5p, hsa-miR-556-5p, hsa-miR-558, hsa-miR-5585-5p, hsa-miR-5688, hsa-miR-5700, hsa-miR-577, hsa-miR-582-5p, hsa-miR-603, hsa-miR-607, hsa-miR-6134, hsa-miR-618, hsa-miR-629-3p, hsa-miR-633, hsa-miR-640,
hsa-miR-642a-5p, hsa-miR-6504-3p, hsa-miR-6511a-5p, hsa-miR-6512-5p, hsa-miR-6513-3p, hsa-miR-6514-5p, hsa-miR-652-3p, hsa-miR-655-5p, hsa-miR-665, hsa-miR-6741-3p, hsa-miR-6790-3p, hsa-miR-6807-5p, hsa-miR-6809-3p, hsa-miR-6821-3p, hsa-miR-6830-5p, hsa-miR-6832-5p, hsa-miR-6833-3p, hsa-miR-6840-3p, hsa-miR-6845-3p, hsa-miR-6851-5p, hsa-miR-6864-3p, hsa-miR-6865-3p, hsa-miR-6873-3p, hsa-miR-6878-3p, hsa-miR-6880-5p,
hsa-miR-6890-3p, hsa-miR-6892-3p, hsa-miR-7110-3p, hsa-miR-7151-3p, hsa-miR-766-3p, hsa-miR-769-5p, hsa-miR-770-5p, hsa-miR-7847-3p, hsa-miR-8076, hsa-miR-8079, hsa-miR-8485, hsa-miR-941
